Organism: Homo sapiens
Source: Harmonizome dataset Pathway Commons Protein-Protein Interactions
Set type: interacting protein
Association: protein-protein associations from low-throughput or high-throughput protein-protein interaction data
Measurement: association by data aggregation

Genes (12):
F12, F2, F9, GP1BA, GP1BB, GP9, PROC, SERPINA5, SERPINC1, SERPIND1, SERPINE2, YWHAZ

Gene set: GP5
glycoprotein V (platelet). Human platelet glycoprotein V (GP5) is a part of the Ib-V-IX system of surface glycoproteins that constitute the receptor for von Willebrand factor (VWF; MIM 613160) and mediate the adhesion of platelets to injured vascular surfaces in the arterial circulation, a critical initiating event in hemostasis. The main portion of the receptor is a heterodimer composed of 2 polypeptide chains, an alpha chain (GP1BA; MIM 606672) and a beta chain (GP1BB; MIM 138720), that are linked by disulfide bonds. The complete receptor complex includes noncovalent association of the alpha and beta subunits with platelet glycoprotein IX (GP9; MIM 173515) and GP5. Mutations in GP1BA, GP1BB, and GP9 have been shown to cause Bernard-Soulier syndrome (MIM 231200), a bleeding disorder (review by Lopez et al., 1998 [PubMed 9616133]).[supplied by OMIM, Nov 2010] (NCBI Entrez Gene Database, 2814)
Link: http://www.ncbi.nlm.nih.gov/gene/2814
